phosphatidylinositol catabolic process
Gallus gallus, Gene Ontology annotations

The chemical reactions and pathways resulting in the breakdown of phosphatidylinositol, any glycophospholipid with its sn-glycerol 3-phosphate residue is esterified to the 1-hydroxyl group of 1D-myo-inositol.

Identifier: GO:0031161
Synonyms: phosphatidylinositol breakdown; phosphatidylinositol catabolism; phosphatidylinositol degradation; PtdIns catabolic process; PtdIns catabolism
Parent terms: is a glycerophospholipid catabolic process; is a phosphatidylinositol metabolic process
Aspect: biological process
Evidence codes: IEA electronic annotation

Genes annotated directly (1):
- SYNJ1 (synaptojanin 1): involved in, IEA
